Phenotype: Moderate albuminuria
Species: Homo sapiens
Database: Human Phenotype Ontology gene annotations
Description: The presence of moderately increased concentrations of albumin in the urine, defined as and albumin-creatinine ratio (ACR) of 30 to 299 mg/gm (3.4 to 34 mg/mmol).
Identifier: HP:0012594
Synonyms: High urine albumin levels; Microalbuminuria
Parent terms: is a Albuminuria

Genes with this phenotype in their diseases (10):
- ABCC8 (ATP binding cassette subfamily C member 8): Isolated permanent neonatal diabetes mellitus (ORPHA:99885, frequent); maturity-onset diabetes of the young type 12 (OMIM:621196, 1/1)
- AMN (amnion associated transmembrane protein): Imerslund-Grasbeck syndrome type 2 (OMIM:618882, 3/8)
- GCK (glucokinase): Isolated permanent neonatal diabetes mellitus (ORPHA:99885, frequent)
- IER3IP1 (immediate early response 3 interacting protein 1): microcephaly, epilepsy, and diabetes syndrome 1 (OMIM:614231, occasional)
- INS (insulin): Isolated permanent neonatal diabetes mellitus (ORPHA:99885, frequent)
- KCNJ11 (potassium inwardly rectifying channel subfamily J member 11): Isolated permanent neonatal diabetes mellitus (ORPHA:99885, frequent)
- MIA3 (MIA SH3 domain ER export factor 3): odontochondrodysplasia 2 with hearing loss and diabetes (OMIM:619269, 1/4)
- PDX1 (pancreatic and duodenal homeobox 1): Isolated permanent neonatal diabetes mellitus (ORPHA:99885, frequent)
- SLC37A4 (solute carrier family 37 member 4): congenital disorder of glycosylation, type IIw (OMIM:619525, 1/1)
- STAT3 (signal transducer and activator of transcription 3): Isolated permanent neonatal diabetes mellitus (ORPHA:99885, frequent)
